# Quercetin and Nf kB AP 1 induced apoptosis

Organism: Homo sapiens
Source: Harmonizome dataset WikiPathways Pathways 2024
Set type: pathway
Association: protein-pathway associations from curated pathways
Measurement: association by literature curation

Genes (16):
MT-CO1 ACOX2 NFE2L2 NOS1 JUN FOS MAFG VEGFA KEAP1 NFKBIA PTGS2 MAFK IKBKB CYP2A6 MMP1 NFKB1

Link: https://www.wikipathways.org/pathways/WP2435.html
